Organism: Mus musculus
Source: Gene Ontology annotations
Aspect: biological process
Evidence codes: IMP mutant phenotype

Genes annotated directly (3):
- Drd5 (dopamine receptor D5): acts upstream of or within, IMP PMID:12486173
- Adra1a (adrenergic receptor, alpha 1a): acts upstream of or within, IMP PMID:12093905 | involved in, IMP PMID:12093905
- Adra1d (adrenergic receptor, alpha 1d): acts upstream of or within, IMP PMID:12595294

GO term: norepinephrine-epinephrine vasoconstriction involved in regulation of systemic arterial blood pressure
A process that results in a decrease in the diameter of an artery during the norepinephrine-epinephrine response to decreased blood pressure.
Identifier: GO:0001994
Synonyms: noradrenaline-adrenaline vasoconstriction involved in regulation of blood pressure; norepinephrine-epinephrine vasoconstriction during blood pressure regulation
Parent terms: is a vasoconstriction; part of positive regulation of blood pressure by epinephrine-norepinephrine
